Organism: Mus musculus
Source: Rat Genome Database disease ontology annotations
Evidence codes: IAGP association of genotype and phenotype; IMP mutant phenotype; ISO sequence orthology

Genes annotated directly (45):
- Itgam (integrin alpha M): ISO PMID:8835801
- Stat2 (signal transducer and activator of transcription 2): susceptibility, ISO PMID:19200137
- Aars2 (alanyl-tRNA synthetase 2, mitochondrial): ISO from ClinVar PMID:25741868
- Dpyd (dihydropyrimidine dehydrogenase): ISO from CTD PMID:12562666
- Tnf (tumor necrosis factor): ISO PMID:15986200
- Gstt1 (glutathione S-transferase, theta 1): susceptibility, ISO PMID:19555437
- Smarcd2 (SWI/SNF related BAF chromatin remodeling complex subunit D2): ISO from CTD PMID:28369036
- Ptafr (platelet-activating factor receptor): treatment, ISO PMID:3011900
- Stat3 (signal transducer and activator of transcription 3): ISO PMID:22591296
- F10 (coagulation factor X): ISO from ClinVar PMID:12028042
- Csf2 (colony stimulating factor 2 (granulocyte-macrophage)): ISO from CTD PMID:11264156 | treatment, ISO PMID:10832225
- Hc (hemolytic complement): ISO PMID:10188960; ISO PMID:10516626
- Cic (capicua transcriptional repressor): ISO from ClinVar
- Pik3ca (phosphatidylinositol-4,5-bisphosphate 3-kinase catalytic subunit alpha): ISO from ClinVar
- Mapk8ip3 (mitogen-activated protein kinase 8 interacting protein 3): ISO from ClinVar
- Vps13b (vacuolar protein sorting 13B): ISO from ClinVar PMID:15141358
- Xrcc4 (X-ray repair complementing 4): ISO from ClinVar PMID:25741868
- Nfkb1 (nuclear factor of kappa light polypeptide gene enhancer in B cells 1, p105): ISO from ClinVar PMID:25741868
- Il1b (interleukin 1 beta): ISO from CTD PMID:1884014
- Sash3 (SAM and SH3 domain containing 3): ISO from ClinVar PMID:25741868
- Abcb1a (ATP-binding cassette, sub-family B member 1A): ISO from CTD PMID:16950614
- Rnf128 (ring finger protein 128): ISO from ClinVar PMID:25741868
- Tonsl (tonsoku-like, DNA repair protein): ISO from ClinVar PMID:25741868
- Tcirg1 (T cell, immune regulator 1, ATPase, H+ transporting, lysosomal V0 protein A3): ISO from ClinVar PMID:25741868
- Mki67 (antigen identified by monoclonal antibody Ki 67): ISO PMID:22092365
- Mthfr (methylenetetrahydrofolate reductase): ISO from CTD PMID:19391036
- Slc35a2 (solute carrier family 35 (UDP-galactose transporter), member A2): ISO from ClinVar PMID:25741868
- Tnfrsf10b (tumor necrosis factor receptor superfamily, member 10b): ISO from CTD PMID:19652058
- Ap3b1 (adaptor-related protein complex 3, beta 1 subunit): ISO PMID:12125811
- Ifna2 (interferon alpha 2): ISO from CTD PMID:1670585
- Nup98 (nucleoporin 98): ISO from CTD PMID:27725143
- Fcgr3 (Fc receptor, IgG, low affinity III): ISO PMID:11295474
- C5ar1 (complement component 5a receptor 1): ISO PMID:10516626
- Tpp2 (tripeptidyl peptidase II): ISO from ClinVar PMID:25741868
- Gfi1 (growth factor independent 1 transcription repressor): IAGP PMID:22684987; IMP PMID:11810106
- Elane (elastase, neutrophil expressed): ISO from ClinVar PMID:10581030; ISO from CTD PMID:17436313
- Hoxd13 (homeobox D13): ISO from CTD PMID:27725143
- Nudt15 (nudix hydrolase 15): IAGP from MouseDO
- Fcgr2b (Fc receptor, IgG, low affinity IIb): ISO from CTD PMID:10848805
- Ugt1a1 (UDP glucuronosyltransferase 1 family, polypeptide A1): ISO from CTD PMID:17549067
- Jagn1 (jagunal vesicle mediated transporter 1): ISO from CTD PMID:25129144
- Csf3 (colony stimulating factor 3 (granulocyte)): ISO PMID:10654961; ISO from CTD PMID:11712802
- Slc34a1 (solute carrier family 34 (sodium phosphate), member 1): ISO from ClinVar PMID:25741868
- Tpmt (thiopurine methyltransferase): ISO from CTD PMID:18662289
- Rps14 (ribosomal protein S14): ISO from CTD PMID:27725143

Further genes annotated to more specific terms (45):
Ccl2, Arv1, Itpa, Ercc2, Vps45, Hax1, Vma22, Cyp2c29, Usb1, Pip4k2b, Srpra, Ace, Was, Il1a, Tek, H2-Ab1, Fcho1, Clpb, Ercc6, Gata1, Cpt2, Sod2, Sec61a1, Gstp1, Srp54a,
Cxcr2, Srp68, Slco1b2, Dbr1, Csf3r, Ercc1, Fcgr4, Rbsn, Wdr1, G6pc3, Mdm2, Cxcr4, Hivep2, Mbl2, Gata6, Tert, Pold1, Trp53, Abcc2, Cyp3a13

Disease: neutropenia
A decrease in the number of NEUTROPHILS found in the blood.
Identifier: DOID:1227
Synonyms: DECREASED TOTAL NEUTROPHIL COUNT; neutropenias
Parent terms: is a agranulocytosis
Child terms with annotated genes: severe congenital neutropenia (21); poikiloderma with neutropenia (1); congenital myelofibrosis with anemia, neutropenia, developmental delay, and ocular abnormalities (1); 3-methylglutaconic aciduria type 7 (2); X-linked dyserythropoietic anemia (1); cyclic hematopoiesis (3); Severe Chronic Neutropenia (1); Drug-induced Neutropenia (23); WHIM Syndrome (1); Lazy Leukocyte Syndrome (1); Nonimmune Chronic Idiopathic Neutropenia, Adult (2); Febrile Neutropenia (9); XEROSIS AND GROWTH FAILURE WITH IMMUNE AND PULMONARY DYSFUNCTION SYNDROME (1)
